Transcription factor: NAB2 (NGFI-A binding protein 2)
Organism: Homo sapiens
Source: TFLink, small- and large-scale evidence

Targets (1329):
AASDHPPT, ABCD1, ABCD3, ABHD3, ABHD6, ABI2, ABR, ACACA, ACADM, ACADVL, ACO1, ACSL4, ACTG1, ACTL6A, ACTN1, ACTR10, ADAM15, ADAM17, ADGRB2, ADGRG6, ADM2, ADRM1, AEBP2, AFF4, AFG3L2,
AFTPH, AGFG2, AGO2, AHCYL2, AHNAK, AKAP11, AKIRIN2, AKT1, AKT2, ALAD, ALDH3A2, ALDH5A1, AMER1, AMN1, ANGEL1, ANKEF1, ANKH, ANKMY2, ANKRD17, ANKRD36, ANKRD50, ANKS6, ANLN, ANP32A, ANTKMT,
ANXA7, AP1AR, AP2B1, AP3D1, APC2, APH1B, APLP1, APLP2, APPBP2, APPL1, ARAP2, ARF5, ARFGAP2, ARFGAP3, ARFGEF2, ARFGEF3, ARHGAP12, ARHGAP25, ARHGEF26, ARID1B, ARL3, ARL5A, ARMC2, ARMH4, ARPC4,
ARPC4-TTLL3, ARPC5L, ARRDC1, ARRDC2, ASMTL, ASPSCR1, ASXL2, ATAD2B, ATL1, ATP11B, ATP1A1, ATP1B1, ATP2A2, ATP2B1, ATP5PD, ATP5PF, ATP6V0A2, ATP8A1, ATP8B2, ATP9B, ATRN, AVPI1, B3GALNT2, B3GNT5, B4GALT1,
BAG6, BAIAP2, BAIAP3, BAP1, BBC3, BCAP31, BCAR1, BCAR3, BCL3, BCL9, BFSP1, BHLHE40, BICDL1, BICRA, BLMH, BMP2K, BMPR2, BNIP2, BRAF, BRCC3, BRD2, BRD4, BRF1, BRWD1, BTBD1,
BTBD6, BTG1, BTG2, BTRC, BZW1, BZW2, C17orf67, C18orf21, C19orf25, C1QL4, C21orf58, C21orf91, C6orf47, C8G, C8orf33, C9orf72, CABIN1, CACNA2D1, CACNA2D4, CALM1, CALM2, CALM3, CAMSAP1, CAMSAP2, CAMTA1,
CAND1, CAPN7, CAPRIN2, CARD10, CARM1, CARNMT1, CASP2, CASP3, CASP9, CATSPER1, CBFB, CBX2, CBX7, CC2D1B, CCDC106, CCDC34, CCDC42, CCDC57, CCDC59, CCDC91, CCNA1, CCND1, CCND3, CCNI, CCNK,
CCNT1, CCNT2, CCNY, CCSAP, CCSER2, CD164, CD72, CD83, CD99, CDC26, CDC42SE1, CDCA4, CDH24, CDK13, CDK14, CDK17, CDK19, CDK6, CDK9, CDKN2A, CDKN2AIP, CDKN2C, CDNF, CDYL, CEBPA,
CEBPB, CELSR1, CEMIP2, CENPN, CENPQ, CENPW, CEP112, CEP131, CEP57, CEP83, CERCAM, CERK, CERS2, CFD, CHAF1B, CHAMP1, CHCHD7, CHCT1, CHD9, CHIC2, CHLSN, CHMP3, CHMP4B, CHRAC1, CHST12,
CHSY1, CHTF18, CIB1, CIMAP1B, CIRBP, CISD3, CKB, CLDN6, CLDND1, CLIP2, CLN6, CLPX, CLTC, CMC2, CMC4, CMIP, CMTM7, CNDP2, CNGA1, CNIH3, CNOT3, CNOT4, CNP, COA7, COL7A1,
COPRS, CORO1B, CORO1C, CORO2A, COX5A, CPLX1, CPM, CPSF1, CPSF6, CPTP, CRAMP1, CREB5, CREBL2, CREBRF, CRELD1, CSAD, CSNK1E, CSRNP1, CTDSP1, CUL1, CUL3, CXADR, CYLD, CYP20A1, CYP2U1,
DAGLA, DAP, DAP3, DAZAP1, DBF4, DCAF11, DCAF13, DCAF6, DCAF7, DCUN1D2, DCUN1D3, DCXR, DDI2, DDX59, DEGS1, DENND1A, DENND1B, DENND4A, DENND5B, DEPDC5, DGKD, DGKE, DGKQ, DGLUCY, DHODH,
DHRS13, DHX35, DIAPH1, DIDO1, DLG4, DMAC2L, DMWD, DNAAF1, DNAAF9, DNAI4, DNAJB6, DNAJC13, DNAJC2, DNAJC21, DNAJC27, DNAJC7, DNM1L, DNMT3B, DNPEP, DOLK, DONSON, DPF1, DPY19L1, DPYD, DRAM1,
DRC9, DSE, DSTN, DSTYK, DTD1, DTNB, DUSP2, DUSP22, DUSP5, DVL1, DYNC1I1, DYRK2, DYRK3, E2F3, EBPL, ECE1, ECI2, EDEM1, EEA1, EEF1A1, EEF1AKMT3, EEF2KMT, EEIG1, EEPD1, EFEMP2,
EFHC1, EGR1, EHBP1L1, EIF1B, EIF4E2, EIF4H, EIPR1, ELF1, ELF4, ELK1, ELMO2, ENTPD6, ENTR1, EOGT, EPHB6, EPOR, EPS15, EPS8L2, ERBIN, ERGIC1, ERI2, ERLIN1, ERN1, ERO1A, ESYT2,
ETS2, ETV3, EXD3, EXOC3, EXOC6, EZH2, F3, FAAP20, FAF1, FAM120A, FAM120AOS, FAM168A, FAM174C, FAM193A, FAM228B, FAM3C, FAM47E, FAM76B, FAM78A, FANCB, FAR1, FARP2, FARS2, FBRS, FBRSL1,
FBXL8, FBXO11, FBXO15, FBXO41, FBXO45, FBXO6, FBXW11, FBXW5, FBXW8, FCHSD2, FDX1, FGF18, FGF5, FHIP2A, FIZ1, FJX1, FLOT1, FMNL3, FNDC3A, FOSL2, FOXD1, FOXJ3, FOXO6, FOXP1, FPGT,
FRAT2, FRG1, FRS3, FUOM, FZD2, FZD5, GABPA, GADD45B, GALNT1, GANAB, GAPDH, GAREM1, GATAD2A, GATAD2B, GCLC, GCLM, GCNT1, GCSH, GDPD5, GDPGP1, GFER, GFI1, GGA1, GID8, GJA3,
GKAP1, GLUD1, GLYCTK, GM2A, GNAQ, GNB1, GNG10, GNG5, GNPNAT1, GOLGA2, GPAM, GPATCH8, GPC1, GPLD1, GPR137C, GPR157, GPX4, GRAMD1A, GRHL1, GRIFIN, GSDMA, GSK3B, GSKIP, GSPT1, GSTA4,
GSTO1, GTF2E2, GTF2H5, GTF2IRD2B, GUK1, GVQW3, GXYLT1, H3-3A, H6PD, HACD1, HACE1, HADH, HADHA, HAX1, HDAC5, HDAC7, HDGFL2, HEBP2, HECTD1, HECTD2, HERC4, HEXD, HEXIM1, HHEX, HIBADH,
HIC1, HIF1A, HIRA, HIVEP1, HLCS, HMGA1, HMGN2, HNRNPAB, HNRNPL, HOOK3, HPCAL1, HPRT1, HS6ST1, HSD17B6, HSDL1, HSP90AA1, HSPA14, HSPA8, HSPG2, HTATSF1, HVCN1, IDUA, IFNGR2, IFT140, IFT88,
IGF2BP3, IL13RA1, IL6R, ILRUN, IMPDH2, INF2, ING2, ING5, INPPL1, INTS10, INTS11, INTS4, IP6K1, IPO13, IREB2, IRF2, IRF2BP2, IRS2, ISG20L2, ITGA4, ITGB1, ITGB3, ITGB8, ITM2B, ITPK1,
ITPRIP, IZUMO4, KATNAL2, KBTBD2, KBTBD3, KBTBD7, KCNIP2, KCNK5, KCNMB4, KCTD13, KCTD2, KCTD7, KDM1A, KDM2A, KDM5B, KDM5C, KDM7A, KEAP1, KIAA1671, KIF2A, KIFC3, KLF10, KLF13, KLF16, KLF3,
KLF6, KLHDC2, KLHL21, KLHL22, KLHL5, KLHL8, KMT2C, KMT5B, KMT5C, KPNA1, KRAS, KRCC1, KRI1, KRT8, KTN1, L2HGDH, LAMC1, LAMP1, LASP1, LCOR, LEMD1, LHB, LHX4, LIMD2, LIMS1,
LIPT1, LIPT2, LMAN1, LMBR1, LMF1, LMLN, LMNA, LMNTD2, LMO4, LMTK2, LOC730098, LPIN2, LRFN4, LRP3, LRRC1, LRRC27, LRRC8B, LRRFIP1, LRRIQ3, LRRK2, LSM14B, LUC7L3, LYL1, LYRM1, LYRM4,
LYRM9, LYSMD3, MACF1, MACIR, MAD1L1, MAD2L2, MADCAM1, MAFF, MALT1, MAN1A2, MAN1C1, MANEAL, MANF, MAP1A, MAP3K1, MAP3K14, MAP3K20, MAP4K4, MAP4K5, MAPK1, MAPK8, MATCAP1, MATR3, MBD2, MBD5,
MBD6, MBLAC2, MBOAT7, MCRIP2, MDK, ME1, MED14, MED15, MED22, MED9, MEGF8, MEPCE, METAP1, METRNL, METTL21A, METTL25, METTL25B, MFN2, MGRN1, MIA3, MIB1, MIB2, MICAL1, MICALL1, MICU1,
MIDN, MIER1, MIF4GD, MINDY2, MLF2, MLLT10, MLST8, MMUT, MNT, MOB3A, MOCS2, MOSPD2, MPC1, MPC2, MPG, MPO, MPP1, MRC2, MRGBP, MRPL40, MRPL51, MRPL55, MSL3, MTCP1, MTDH,
MTM1, MXRA7, MYADM, MYCBP2, N4BP2L1, N4BP3, NAB1, NAB2, NAIF1, NANOS3, NCAPD2, NCAPG2, NCOA2, NCR3LG1, NDUFV2, NDUFV3, NECAB3, NECTIN1, NEDD4L, NEK6, NELFB, NEMP1, NFATC1, NFE2L2, NFIB,
NFKBIE, NFXL1, NFYC, NGFR, NHERF2, NINJ1, NIPSNAP1, NISCH, NKTR, NOAZFP, NOP56, NOSIP, NOTCH1, NOXA1, NPAS1, NPEPL1, NQO2, NR1D2, NR2C2, NR2F6, NR3C1, NRARP, NREP, NRL, NSD2,
NSD3, NSUN2, NT5DC3, NTNG2, NUB1, NUDT14, NUDT3, NUDT4, NUDT4B, NUMB, NUP153, NUP188, NUP214, NUP43, NXN, NXT1, ODAD1, ODC1, OGFOD3, OLFM2, ORAI1, ORAI2, ORC4, OSBPL1A, OSBPL2,
OTUD1, OTUD4, OTUD5, P4HTM, PABPC1, PACS1, PAK1, PAK4, PALD1, PANK2, PANK4, PAQR8, PARD6B, PARK7, PARP6, PBX2, PBX3, PCBD2, PCGF5, PCMT1, PCNT, PDGFA, PDHA1, PDHB, PDIA4,
PDIA6, PDLIM7, PDP1, PDXK, PDZD7, PDZD8, PER1, PFN4, PGGHG, PGK1, PGM2, PGP, PHETA1, PHF13, PHF19, PHF7, PHLDA2, PHRF1, PI4KA, PIAS1, PIAS2, PICALM, PIGP, PIGX, PIK3R1,
PIWIL4, PJA2, PJVK, PKD1, PKM, PKMYT1, PKNOX1, PLA2G15, PLAG1, PLAGL2, PLAU, PLAUR, PLBD2, PLCD1, PLEC, PLEKHA3, PLEKHF2, PLEKHO1, PLEKHO2, PLIN3, PLOD1, PLSCR3, PMPCA, PODXL, POFUT1,
POFUT4, POLD3, POLG, POLI, POLM, POLR3G, POU2F2, PPARG, PPFIA3, PPHLN1, PPIB, PPM1J, PPP1CA, PPP1R13B, PPP1R18, PPP1R3E, PPP2R5A, PPP2R5C, PRICKLE4, PRIM1, PRIMPOL, PRKAA1, PRKAG2, PRKAR1B, PRKD3,
PRKRA, PRPF39, PRPF4, PRPSAP1, PRPSAP2, PRR12, PRRC2A, PRRC2B, PRXL2C, PSIP1, PSMC2, PSMD13, PSMD2, PTBP1, PTBP2, PTBP3, PTGER2, PTGES2, PTGES3, PTGS1, PTH2R, PTMA, PTMS, PTP4A2, PTPN11,
PTPRA, PTPRE, PURB, PUS7, PUSL1, PXN, PYCARD, QSER1, QSOX2, QTGAL, QTMAN, RAB11A, RAB11FIP4, RAB20, RAB35, RAB39A, RAB7B, RAB8A, RAB8B, RABGAP1L, RABGEF1, RAC1, RAD23B, RAD52, RAD54L,
RALA, RASAL2, RASGRP2, RASSF1, RASSF5, RASSF7, RASSF8, RBBP7, RBFA, RBFOX2, RBL2, RBM26, RBM27, RBM38, RBM39, RBPJ, RBX1, RC3H2, RCAN3, RCC2, RCN2, RCOR1, REL, RERE, REST,
REV1, REX1BD, RFTN1, RFX3, RGCC, RHBDF2, RHEB, RHOG, RIC1, RICTOR, RIN3, RING1, RINL, RMC1, RMND5A, RNASET2, RNF103, RNF145, RNF168, RNF170, RNF187, RNF19A, RNF2, RNF24, RNF38,
RNH1, RNPEPL1, RPL6, RPL7A, RPS6KA2, RPS6KA5, RPUSD1, RRAGC, RSRC1, RTF2, RUNX1, RWDD3, RXRA, S100A10, SACK1G, SACS, SAMD11, SAMD8, SAMM50, SARS1, SATB2, SBNO2, SCAF8, SCAI, SCARB2,
SCN8A, SCO2, SEC22C, SEH1L, SELENOM, SEMA3F, SENP6, SEPTIN7, SERAC1, SERGEF, SERTAD2, SET, SETD3, SETD5, SETX, SF1, SFXN2, SFXN3, SGK1, SGMS2, SH2B2, SH2D3C, SH3BP1, SH3GL1, SH3GLB2,
SH3RF1, SH3TC1, SHOX2, SIAH2, SIRAL2, SIRT1, SIRT3, SIVA1, SKI, SKIL, SLC12A2, SLC16A1, SLC16A3, SLC1A4, SLC23A2, SLC25A10, SLC25A15, SLC25A25, SLC25A32, SLC25A40, SLC25A6, SLC35B2, SLC35D4, SLC35E4, SLC35F2,
SLC36A4, SLC38A10, SLC41A2, SLC48A1, SLC4A2, SLC66A2, SLC7A2, SLC9A5, SLC9A8, SLC9D1, SLCO4A1, SLCO4C1, SLF2, SMAD3, SMARCD2, SMARCD3, SMCO4, SMG1, SMG6, SMIM14, SMIM29, SMPD1, SMS, SMTN, SMURF1,
SMURF2, SNAI1, SNAP29, SNAPC2, SNX18, SNX30, SNX33, SNX4, SNX8, SOCS5, SOS1, SP1, SP3, SP4, SPACA6, SPATA1, SPATA20, SPHK1, SPOCD1, SPOPL, SPRY2, SPSB1, SPTAN1, SPTBN4, SQLE,
SRD5A1, SRF, SRGAP1, SRR, SRSF5, SRXN1, SSB, SSBP3, SSX2IP, ST3GAL3, ST3GAL5, ST6GALNAC6, STAMBPL1, STAP2, STARD9, STAT1, STAU1, STAU2, STIM2, STK24, STK32C, STK35, STRADA, STRN, STUB1,
STX11, STX17, STX4, STYX, SUN2, SVIP, SWI5, SYDE2, SYNCRIP, SYNGAP1, SYNPO, SYP, SYTL1, TADA3, TAF5L, TAF6L, TBC1D1, TBC1D10A, TBC1D10C, TBC1D13, TBCD, TBK1, TBKBP1, TCF4, TCF7,
TCFL5, TCP11L2, TDRD3, TDRD7, TDRKH, TENT5C, TFAM, TFE3, TFEB, TGFB1, TGIF1, THAP12, THAP2, THRAP3, TIGD1, TIMCC, TIMM21, TIMP1, TJP2, TLE4, TLE5, TLK1, TLNRD1, TM4SF19, TMBIM6,
TMC6, TMCC1, TMEM117, TMEM123, TMEM131, TMEM134, TMEM158, TMEM170B, TMEM18, TMEM243, TMEM250, TMEM50B, TMEM52, TMEM87B, TMEM91, TMSB10, TMTC4, TNFRSF12A, TNFSF14, TNIK, TNNI3K, TOM1, TOP2B, TOP6BL, TP53BP1,
TPI1, TPM4, TPT1, TRADD, TRAF1, TRAF3, TRAM1, TRAM2, TRAPPC8, TRIB1, TRIM3, TRIM37, TRIM44, TRIM62, TRIOBP, TSEN34, TSGA10, TSLIG3C, TSPAN5, TTC3, TTC39C, TTL, TTLL12, TUBA1A, TUBA1C,
TUBB2A, TUBGCP2, TUT7, TVP23C, TWSG1, TXLNA, TXNDC16, TXNL4A, UBAC2, UBE2I, UBE2J1, UBE2Q2, UBE2Z, UBE3A, UBXN1, UBXN2A, UGCG, ULK3, UNC119B, UNC93B1, UPP1, URB2, USP11, USP12, USP25,
USP27X, USP28, USP3, USP32, USP34, USP38, USP42, USP9X, VAPA, VARS1, VASP, VAV1, VEGFA, VPS37B, VSIR, VWA7, WBP4, WDFY2, WDR1, WDR44, WDR48, WDR53, WNK1, XPO1, XPO6,
YAF2, YBX3, YES1, YTHDF2, YWHAB, YY1, YY1AP1, ZBTB1, ZBTB18, ZBTB25, ZBTB33, ZBTB7A, ZC3H12A, ZC3H12D, ZC3H14, ZC3H15, ZCCHC24, ZCWPW1, ZDHHC12, ZDHHC17, ZFAND3, ZFP14, ZFP62, ZMYM2, ZNF213,
ZNF280B, ZNF395, ZNF410, ZNF425, ZNF438, ZNF446, ZNF48, ZNF480, ZNF488, ZNF511, ZNF511-PRAP1, ZNF512B, ZNF524, ZNF557, ZNF584, ZNF592, ZNF641, ZNF652, ZNF654, ZNF667, ZNF740, ZNF786, ZNF837, ZNFX1, ZNRF1,
ZNRF3, ZSCAN5A, ZSWIM6, ZYX
